Organism: Homo sapiens
Source: Harmonizome dataset GO Cellular Component Annotations 2023
Set type: cellular component
Association: gene-cellular component associations from curated gene annotations
Measurement: association by literature curation

Genes (7):
H2AZ1, LRIF1, MACROH2A1, MACROH2A2, PCGF3, PCGF5, SMCHD1

Gene list: X chromosome
The sex chromosome present in both sexes of species in which the male is the heterogametic sex. Two copies of the X chromosome are present in each somatic cell of females and one copy is present in males. (Gene Ontology, GO_0000805)
Link: http://amigo.geneontology.org/amigo/term/GO:0000805
